microRNA set: negative regulation of heart contraction (GO:0045822)
Species: Mus musculus
Database: miEAA, GO Annotations indirect mature

microRNAs (33):
- mmu-miR-19b-3p
- mmu-miR-669f-3p
- mmu-miR-149-5p
- mmu-miR-466d-3p
- mmu-miR-466e-3p
- mmu-miR-26a-5p
- mmu-miR-466n-3p
- mmu-miR-466a-3p
- mmu-miR-467g
- mmu-miR-9-5p
- mmu-miR-3086-3p
- mmu-miR-181c-5p
- mmu-miR-301b-3p
- mmu-miR-324-3p
- mmu-miR-664-3p
- mmu-miR-24-3p
- mmu-miR-425-5p
- mmu-miR-181d-5p
- mmu-miR-297b-3p
- mmu-let-7b-5p
- mmu-miR-362-5p
- mmu-miR-375-3p
- mmu-miR-741-3p
- mmu-miR-15a-5p
- mmu-miR-384-3p
- mmu-miR-541-5p
- mmu-miR-181a-5p
- mmu-miR-712-5p
- mmu-miR-30e-5p
- mmu-miR-3074-2-3p
- mmu-miR-199a-5p
- mmu-miR-181b-5p
- mmu-miR-669m-3p
